collagen fibril binding
Macaca mulatta, Gene Ontology annotations

Binding to a collagen fibril.

Identifier: GO:0098633
Parent terms: is a extracellular matrix binding
Aspect: molecular function
Evidence codes: IEA electronic annotation

Genes annotated directly (2):
- CHADL (chondroadherin like): enables, IEA
- TNXB (tenascin XB): enables, IEA
